Curated Gene Ontology annotations of one organism
Evidence codes: ISS sequence or structural similarity

mitochondrial inner membrane (cellular component, GO:0005743)
- MT-CYB (Cytochrome b): located in, ISS

Organism: Nycticeius humeralis
